Organism: Homo sapiens
Source: miEAA, NPInter precursor

microRNAs (3):
- hsa-mir-421
- hsa-mir-196a-2
- hsa-mir-30c-1

microRNA set: ACTR10
